di-homo-γ-linolenate metabolites biosynthesis
Homo sapiens, Biocyc, Enrichment Map gene sets

Identifier: PWY-8396

Genes (1):
CBR1
